GO term: fibrinolysis
Species: Xenopus tropicalis
Database: Gene Ontology annotations
Description: A process that solubilizes fibrin in the bloodstream of a multicellular organism, chiefly by the proteolytic action of plasmin.
Identifier: GO:0042730
Parent terms: is a negative regulation of blood coagulation
Aspect: biological process
Evidence codes: IBA biological aspect of ancestor; IEA electronic annotation

Genes annotated directly (2):
- plg (plasminogen): acts upstream of or within, IEA | involved in, IBA
- cpb2 (carboxypeptidase B2): acts upstream of or within, IEA | involved in, IBA

Genes annotated directly: involved in, IBA (5):
fga, fgl1b, fgb, fgg, fgl1a
